Mycobacterium 3-oxoacyl-[acyl-carrier-protein] synthase 1 (MycB kasA)
Therapeutic Target Database, literature-reported target

Gene: MycB kasA
Synonyms: kasA; KAS 1; Beta-ketoacyl-ACP synthase 1
Class: Acyltransferase
EC number: EC 2.3.1.41
Function: Catalyzes the condensation reaction of fatty acid synthesis by the addition to an acyl acceptor of two carbons from malonyl-acp.

Drugs by highest clinical status
Investigative: Decanoic Acid (inhibitor); 2-PHENYLAMINO-4-METHYL-5-ACETYL THIAZOLE (inhibitor); Caprylic acid (inhibitor); Lauric Acid (inhibitor)
